# Regulation of TP53 Activity through Methylation

Organism: Homo sapiens
Source: miEAA, miRPathDB Reactome mature

microRNAs (35):
- hsa-miR-1297
- hsa-miR-653-5p
- hsa-miR-1255b-5p
- hsa-miR-331-5p
- hsa-miR-194-5p
- hsa-miR-4295
- hsa-miR-6074
- hsa-miR-543
- hsa-miR-3666
- hsa-miR-4697-3p
- hsa-miR-1255a
- hsa-miR-18a-5p
- hsa-miR-92a-1-5p
- hsa-miR-376c-3p
- hsa-miR-4531
- hsa-miR-301a-3p
- hsa-miR-1296-3p
- hsa-miR-223-3p
- hsa-miR-6716-5p
- hsa-miR-651-3p
- hsa-miR-615-3p
- hsa-miR-6835-5p
- hsa-miR-301b-3p
- hsa-miR-130a-3p
- hsa-miR-488-3p
- hsa-miR-4260
- hsa-miR-26a-5p
- hsa-miR-200a-3p
- hsa-miR-106a-5p
- hsa-miR-4465
- hsa-miR-130b-3p
- hsa-miR-6730-5p
- hsa-miR-30c-5p
- hsa-miR-454-3p
- hsa-miR-18b-5p
